GO term: protein binding (part 4 of 22)
Species: Mus musculus
Database: Gene Ontology annotations
Description: Binding to a protein.
Identifier: GO:0005515
Synonyms: protein amino acid binding
Parent terms: is a binding
Child terms with annotated genes: SNARE binding (113); opsonin binding (22); complement binding (26); farnesylated protein binding (1); G-protein alpha-subunit binding (43); fibronectin binding (40); p53 binding (76); opsin binding (5); dystroglycan binding (14); signaling receptor binding (1476); calmodulin binding (125); lamin binding (18); profilin binding (12); beta-catenin binding (115); cytoskeletal protein binding (1001); transcription factor binding (654); Wnt-protein binding (30); growth factor binding (144); enzyme binding (2388); protein domain specific binding (804); cytokine binding (146); clathrin binding (51); cyclin binding (35); hemoglobin binding (10); GTP-dependent protein binding (27); beta-2-microglobulin binding (26); kininogen binding (4); heat shock protein binding (155); translation initiation factor binding (38); G-protein beta-subunit binding (26); G-protein gamma-subunit binding (3); haptoglobin binding (4); ubiquitin-like protein binding (115); copper-dependent protein binding (3); GTPase activating protein binding (21); apolipoprotein binding (18); very-low-density lipoprotein particle binding (5); inhibin binding (5); nodal binding (5); co-receptor binding (12); histone binding (163); identical protein binding (2563); X11-like protein binding (1); ATP-dependent protein binding (12); laminin binding (32); proteoglycan binding (53); angiostatin binding (4); phosphatidylinositol 3-kinase binding (43); insulin binding (5); insulin receptor substrate binding (15); transmembrane transporter binding (179); S100 protein binding (14); bone sialoprotein binding (1); alpha-catenin binding (12); gamma-catenin binding (14); dynein light chain binding (12); dynein heavy chain binding (15); dynein intermediate chain binding (40); TRAIL binding (3); SMAD binding (87)
Aspect: molecular function
Further genes annotated only to more specific terms: 3836
Evidence codes: IDA direct assay; IGI genetic interaction; IMP mutant phenotype; IPI physical interaction; ISS sequence or structural similarity

Genes annotated directly, continued:
- Ccr7: enables, IPI with UniProtKB:P20963 PMID:22922463
- Ccr8: enables, IPI with Ccl1 (has input Ccl1) PMID:9670926
- Ccr9: enables, IPI with Ccl25 (has input Ccl25) PMID:10623805
- Cct2: enables, IPI with Svep1 PMID:36792666
- Cct3: enables, IPI with Rabl2 (occurs in testis; has input Rabl2) PMID:23055941; IPI with Dnaaf4 PMID:23872636; IPI with UniProtKB:P04591-PRO_0000038598 PMID:25416944
- Cct4: enables, IPI with Dnaaf4 PMID:23872636
- Cct5: enables, IPI with Spmap2 (has input Spmap2) PMID:10747865; IPI with Spmap2 PMID:10747865; IPI with Dnaaf4 PMID:23872636
- Cct6a: enables, IPI with Rabl2 (occurs in testis; has input Rabl2) PMID:23055941
- Cct7: enables, IPI with Znrd2 (has input Znrd2) PMID:11591653
- Cct8: enables, IPI with Dnaaf4 PMID:23872636; IPI with 2510002D24Rik PMID:35771867
- Ccz1: enables, IPI with Nrbf2 PMID:32160108
- Cd151: enables, IPI with Itga3 PMID:14691142
- Cd160: enables, IPI with UniProtKB:Q71F55 PMID:27152329
- Cd164: enables, IPI with Cxcr4 PMID:18227060
- Cd180 (CD180 antigen): enables, IPI with Ly86 PMID:21857663; IPI with Ly86 PMID:9686597
- Cd1d1: enables, IPI with Cd74 (has input Cd74) PMID:11754812
- Cd2: enables, IPI with Cd48 (has input Cd48) PMID:1383383
- Cd200: enables, IPI with Cd200r3 (has input Cd200r3) PMID:15274657; IPI with Cd200r4 (has input Cd200r4) PMID:15274657; IPI with Cd200r2 (has input Cd200r2) PMID:15274657; IPI with Cd200r1 (has input Cd200r1) PMID:15274657; 1 more
- Cd200r1: enables, IPI with PR:O54901 (has input PR:O54901) PMID:15274657; IPI with UniProtKB:O54901 PMID:23602662
- Cd200r2 (Cd200 receptor 2): enables, IPI with PR:O54901 (has input PR:O54901) PMID:15274657
- Cd200r3: enables, IPI with PR:O54901 (has input PR:O54901) PMID:15274657
- Cd200r4 (CD200 receptor 4): enables, IPI with PR:O54901 (has input PR:O54901) PMID:15274657
- Cd22: enables, IPI with Grb2 PMID:10373493; IPI with Ptpn6 PMID:11551923; IPI with Grb2 PMID:11551923; IPI with Ptpn6 PMID:9890995
- Cd226: enables, IPI with Pvr (has input Pvr) PMID:15752754; IPI with Nectin2 (has input Nectin2) PMID:15752754; IPI with Pvr (has input Pvr) PMID:21416464; IPI with Pvr (has input Pvr) PMID:24658051; 1 more
- Cd244a: enables, IPI with PR:O35324 (occurs in natural killer cell; has input PR:O35324) PMID:16127454; IPI with Sh2d1b2 (occurs in natural killer cell; has input Sh2d1b2) PMID:16127454
- Cd247: enables, IPI with Cd3e (has input Cd3e) PMID:11390434; IPI with Ptpn4 PMID:18614237; IPI with Laptm5 PMID:18619870; IPI with Zap70 PMID:24034254; 2 more
- Cd24a: enables, IPI with Hmgb1 PMID:19264983; IPI with Siglecg PMID:19264983; IPI with UniProtKB:Q96LC7 PMID:19264983; IPI with Selp (has input Selp) PMID:7524641; 3 more
- Cd27 (CD27 antigen): enables, IPI with Siva1 PMID:12478477; IPI with Siva1 PMID:9692890; IPI with Traf2 PMID:9692890
- Cd274: enables, IPI with Pdcd1 (has input Pdcd1) PMID:15568026; IPI with Pdcd1 PMID:18641123; IPI with Cd80 PMID:21884581; IPI with Pdcd1 PMID:21884581; 3 more
- Cd2ap: enables, IPI with Pkd2 (has input Pkd2) PMID:10913159; IPI with Nphs1 PMID:11733379; IPI with Cbl PMID:12559036; IPI with Arhgap27 PMID:17606992; 6 more
- Cd300a: enables, IPI with Inpp5d (has input Inpp5d) PMID:12874256
- Cd300c2: enables, IPI with Tyrobp (has input Tyrobp) PMID:12874256; IPI with Tyrobp (has input Tyrobp) PMID:12893283; IPI with Fcer1g (has input Fcer1g) PMID:12893283; IPI with Hcst (has input Hcst) PMID:12893283
- Cd300e: enables, IPI with Tyrobp, Fcer1g PMID:29358324
- Cd300lb: enables, IPI with Havcr1 (has input Havcr1) PMID:20566714
- Cd300ld (CD300 molecule like family member d): enables, IPI with Fcer1g (occurs in macrophage; has input Fcer1g) PMID:17543387
- Cd300ld3: enables, IPI with Tlr9 (has input Tlr9) PMID:21940676
- Cd300lf: enables, IPI with Sirpa (has input Sirpa) PMID:14662855
- Cd36: enables, IPI with Thbs2 PMID:15748999; IPI with UniProtKB:P07948 PMID:20037584; IPI with Itgb1, Itgb2, Fcer1g, Cd81 PMID:23395392; IPI with Itgb1, Itgb2, Fcer1g, Cd9 PMID:23395392
- Cd3d: enables, IPI with Cd8b1 PMID:12215456
- Cd3e: enables, IPI with Cd247 (has input Cd247) PMID:11390434; IPI with Itpripl1 PMID:38614099; IPI with Fyn (has input Fyn) PMID:8196616; IPI with Zap70 (has input Zap70) PMID:8196616
- Cd3g: enables, IPI with Zap70 (has input Zap70) PMID:8196616; ISS
- Cd4 (CD4 antigen): enables, IPI with Lck PMID:24034254; IPI with Lck PMID:7486703; IPI with Lck PMID:7664803
- Cd40: enables, IPI with Traf2 PMID:17919601; IPI with Traf2 PMID:20614026; IPI with Btk (occurs in endosome) PMID:21441935; IPI with Traf2 PMID:23334419; 1 more
- Cd44: enables, IPI with Cd74 PMID:18056708; IPI with UniProtKB:Q60610 PMID:19893486; IPI with Tiam2 PMID:19893486; IPI with Lgals9 (occurs in induced T-regulatory cell) PMID:25065622; 4 more
- Cd47: enables, IPI with Sirpa (has input Sirpa) PMID:14634079
- Cd48: enables, IPI with Cd2 (has input Cd2) PMID:1383383
- Cd5: enables, IPI with Cbl PMID:27474268; IPI with Cblb PMID:27474268; IPI with Ptpn6 (occurs in T cell; has input Ptpn6) PMID:9064344
- Cd5l: enables, IPI with Havcr1 PMID:26726878
- Cd6: enables, IPI with Lcp2 PMID:24584089; IPI with Alcam (has input Alcam) PMID:9209500
- Cd63: enables, IPI with Atp12a (has input Atp12a) PMID:15647390; IPI with Syt7 PMID:21041449
- Cd74: enables, IPI with Cd1d1 (occurs in B cell; has input Cd1d1) PMID:11754812; IPI with Cd44 PMID:18056708; IPI with PR:P06345 PMID:7985028; IPI with Ctsl PMID:11483509; 1 more
- Cd79a: enables, IPI with Cd79b (has input Cd79b) PMID:1373499; IPI with Cd79b (occurs in B cell; has input Cd79b) PMID:8626447; IPI with Syk (occurs in B cell; has input Syk) PMID:8626447
- Cd79b: enables, IPI with Cd79a (has input Cd79a) PMID:1373499; IPI with Cd79a (occurs in B cell; has input Cd79a) PMID:8626447
- Cd80: enables, IPI with UniProtKB:P10747 PMID:1385153; IPI with Cd274 PMID:21884581; IPI with Cd274 PMID:23417675; IPI with Cd274 PMID:31000591
- Cd81: enables, IPI with Igsf8 (has input Igsf8) PMID:11504738; IPI with Igsf8 (occurs in T cell; has input Igsf8) PMID:11673522; IPI with Itgb1, Itgb2, Fcer1g, Cd36 PMID:23395392; IPI with Cd9 PMID:23575678; 2 more
- Cd86: enables, IPI with Phb2, Phb1 PMID:23241883
- Cd8a: enables, IPI with UniProtKB:Q3U531 PMID:15749886; IPI with Lck PMID:24034254; IPI with Lck PMID:7664803
- Cd8b1: enables, IPI with Cd3d PMID:12215456
- Cd9: enables, IPI with Igsf8 (has input Igsf8) PMID:11504738; IPI with Psg17 (has input Psg17) PMID:11805154; IPI with Psg17 PMID:11805154; IPI with Igsf8 (occurs in main olfactory bulb; has input Igsf8) PMID:22687584; 2 more
- Cd96: enables, IPI with UniProtKB:Q60977 PMID:24658051
- Cd99: enables, IPI with Pilrb1 (has input Pilrb1) PMID:14970179; IPI with Pilra (has input Pilra) PMID:14970179; IPI with Pilrb1 (has input Pilrb1) PMID:18209065; IPI with Pilra (has input Pilra) PMID:18209065
- Cdc16: enables, IPI with Ppargc1a (has input Ppargc1a) PMID:14744933
- Cdc20: enables, IPI with Spatc1 (has input Spatc1) PMID:15280373; IPI with Fbxo5 (has input Fbxo5) PMID:15526037; IPI with PR:Q8CDI2 (has input PR:Q8CDI2) PMID:16456547; IPI with UniProtKB:Q8CDI2 PMID:16456547; 2 more
- Cdc25c: enables, IPI with Ywhab (has input Ywhab) PMID:12937170
- Cdc27: enables, IPI with Fam168b PMID:20716133
- Cdc34: enables, IPI with Cntd1 PMID:32640224
- Cdc37: enables, IPI with Mapk7 PMID:23428871
- Cdc42: enables, IPI with Ctnnb1 PMID:10954424; IPI with UniProtKB:Q9NPB6 PMID:10954424; IPI with Cdc42ep5 (has input Cdc42ep5) PMID:11035016; IPI with UniProtKB:O88643 PMID:12123608; 21 more
- Cdc42bpa (CDC42 binding protein kinase alpha): enables, IPI with Fam89b PMID:25107909
- Cdc42bpb: enables, IPI with UniProtKB:Q96A23 PMID:12522145; IPI with Fam89b PMID:25107909
- Cdc42ep1: enables, IPI with Rhoq (has input Rhoq) PMID:10490598
- Cdc42ep3: enables, IPI with Rhoq (has input Rhoq) PMID:10490598
- Cdc42ep4: enables, IPI with Rhoq (has input Rhoq) PMID:10490598
- Cdc42ep5: enables, IPI with Cdc42 (has input Cdc42) PMID:10490598; IPI with Cdc42 (has input Cdc42) PMID:11035016
- Cdc50a: enables, IPI with Atp8a1 (has input Atp8a1) PMID:23269685; IPI with UniProtKB:P05067-4 PMID:30086173; IPI with UniProtKB:P05067-PRO_0000000091 PMID:30086173; IPI with Atp8a1 PMID:30086173
- Cdc73 (cell division cycle 73, Paf1/RNA polymerase II complex component): enables, IPI with Leo1 (has input Leo1) PMID:22252316; IPI with Phf5a PMID:27749823; IPI with Setd5 PMID:27864380
- Cdca5: enables, IPI with UniProtKB:O60216 PMID:15837422; IPI with UniProtKB:Q14683 PMID:15837422; IPI with UniProtKB:Q29RF7 PMID:15837422; IPI with UniProtKB:Q9NTI5 PMID:15837422; 1 more
- Cdca8: enables, IPI with Birc5 (has input Birc5) PMID:17881355
- Cdh1: enables, IPI with Arvcf (has input Arvcf) PMID:11058098; IPI with Ctnnb1 PMID:11348595; IPI with Cbll1 (has input Cbll1) PMID:11836526; IPI with UniProtKB:Q75N03 PMID:11836526; 19 more
- Cdh13: enables, IPI with Adipoq (has input Adipoq) PMID:15210937
- Cdh15: enables, IPI with Arvcf (has input Arvcf) PMID:11058098
- Cdh17 (cadherin 17): enables, IPI with Igll1 (has input Igll1) PMID:10906147
- Cdh2: enables, IPI with UniProtKB:P18031 PMID:11106648; IPI with Arvcf (has input Arvcf) PMID:11719554; IPI with Psen1 (has input Psen1) PMID:15192701; IPI with Scn5a (occurs in cardiac muscle cell; occurs in ventricle cardiac muscle; has input Scn5a) PMID:15272007; 11 more
- Cdh23: enables, IPI with Ush1c (has input Ush1c) PMID:12485990; IPI with Ush1c (has input Ush1c) PMID:15590703; IPI with Ush1c PMID:15590703; IPI with Ush1c PMID:15928608; 5 more
- Cdh5: enables, IPI with Ptprb PMID:12234928; IPI with Csk (has input Csk) PMID:15861137; IPI with Ptprt (has input Ptprt) PMID:16973135; IPI with Tgfbr2 PMID:18337748; 2 more
- Cdhr1: enables, IPI with UniProtKB:O43490 PMID:18654668
- Cdiptos: enables, IDA PMID:35122073
- Cdk1: enables, IPI with Rgcc (has input Rgcc) PMID:11687586; IPI with Cdkn1a (has input Cdkn1a) PMID:12124778; IPI with Gadd45a (has input Gadd45a) PMID:12124778; IPI with Ccne1 PMID:17700700; 4 more
- Cdk10: enables, IPI with Ccnq (has input Ccnq) PMID:24218572
- Cdk16: enables, IPI with Ccny PMID:22184064; IPI with Ccnyl1 (has input Ccnyl1) PMID:26305884; IPI with Ccnyl1 PMID:26305884; IPI with Ccny PMID:26305884
- Cdk2: enables, IPI with Cdkn1a (has input Cdkn1a) PMID:12124778; IPI with Pcna (has input Pcna) PMID:12970760; IPI with Cdkn1a (has input Cdkn1a) PMID:12970760; IPI with Ccne1 (has input Ccne1) PMID:12970760; 9 more
- Cdk20: enables, IPI with Tbc1d32 (has input Tbc1d32) PMID:20159594
- Cdk2ap2: enables, IPI with UniProtKB:P63086 PMID:12944431
- Cdk4: enables, IPI with Cdkn1a (has input Cdkn1a) PMID:12124778; IPI with Ncoa2 (has input Ncoa2) PMID:12130539; IPI with Hspa8 (has input Hspa8) PMID:12588994; IPI with Cdkn1a (has input Cdkn1a) PMID:12970760; 18 more
- Cdk5: enables, IPI with Cdk5r1 PMID:11276227; IPI with Erbb2 PMID:11276227; IPI with Erbb3 PMID:11276227; IPI with Cdk5r1 (has input Cdk5r1) PMID:12496365; 9 more
- Cdk5r1: enables, IPI with Cdk5 PMID:11276227; IPI with Erbb2 PMID:11276227; IPI with Erbb3 PMID:11276227; IPI with Cdk5 (has input Cdk5) PMID:12496365; 12 more
- Cdk5rap2: enables, IPI with Pcnt PMID:20471352
- Cdk5rap3: enables, IPI with PR:P45481 (has input PR:P45481) PMID:16012757; IPI with Ufm1 PMID:21494687; IPI with Ufl1 PMID:30635284
- Cdk6: enables, IPI with Dedd (has input Dedd) PMID:21135503; IPI with Ccnd2 (has input Ccnd2) PMID:21652635; IPI with Fbxo7 (has input Fbxo7) PMID:21652635; IPI with Ccnd3 PMID:23079656; 3 more
- Cdk7: enables, IPI with Mnat1 (has input Mnat1) PMID:17276355
- Cdk8: enables, IPI with Med12 PMID:20720539; IPI with Med12 PMID:25344755
- Cdk9: enables, IPI with Myod1 PMID:12037670; IPI with Srsf2 PMID:18641664; IPI with Max PMID:20434984; IPI with Brdt PMID:20593818; 8 more
- Cdkn1a: enables, IPI with UniProtKB:Q9Z111 PMID:11022036; IPI with Cdk1 (has input Cdk1) PMID:12124778; IPI with Cdk4 (has input Cdk4) PMID:12124778; IPI with Cdk2 (has input Cdk2) PMID:12124778; 8 more
- Cdkn1b: enables, IPI with Nup50 (has input Nup50) PMID:10891500; IPI with Stmn1 (has input Stmn1) PMID:15652749; IPI with Stmn1 PMID:15652749; IPI with Mcm7 PMID:16289477; 11 more
- Cdkn1c: enables, IPI with Nr4a2 (has input Nr4a2) PMID:14671317
- Cdkn2a: enables, IPI with Mdm2 (has input Mdm2) PMID:15485902; IPI with Npm1 (has input Npm1) PMID:15485902; IPI with Bcl6 (has input Bcl6) PMID:15567177; IPI with Mdm2 (has input Mdm2) PMID:15989966; 6 more
- Cdkn3: enables, IPI with Ms4a3 (has input Ms4a3) PMID:15704002
- Cdon: enables, IPI with UniProtKB:Q9BWV1 PMID:11782431; IPI with Shh (has input Shh) PMID:17086203; IPI with Abl1 PMID:19470755; IPI with Cdh2 (has input Cdh2) PMID:20160094; 2 more
- Cdt1: enables, IPI with Gmnn (occurs in nuclear pre-replicative complex) PMID:12192004; IPI with Mcm6 (occurs in nuclear pre-replicative complex) PMID:12192004; IPI with Gmnn (occurs in nuclear pre-replicative complex) PMID:15286659; IPI with Gmnn PMID:15811859; 1 more
- Cdx1: enables, IPI with UniProtKB:P20226 PMID:17158164
- Cdx2 (caudal type homeobox 2): enables, IPI with Pou5f1 (has input Pou5f1) PMID:16325584
- Cdyl: enables, IPI with Prdm9, Ehmt2 PMID:27932493
- Ceacam1: enables, IPI with Shc1 PMID:15467833; IPI with Ptpn6 PMID:21029969; IPI with Lyn PMID:22496641; IPI with Havcr2 PMID:25363763
- Ceacam16: enables, IPI with Tecta (has input Tecta) PMID:21368133; IPI with Tecta, Tectb PMID:25080593
- Ceacam20: enables, IPI with Ptprh PMID:26195794; IPI with Syk PMID:26195794
- Cebpa: enables, IPI with Rb1 (has input Rb1) PMID:10082561; IPI with Rbl1 (has input Rbl1) PMID:10082561; IPI with Smarca2 PMID:15107404; IPI with Foxo1 PMID:17627282; 4 more
- Cebpb: enables, IPI with Casp8 (has input Casp8) PMID:11684016; IPI with Casp1 (has input Casp1) PMID:11684016; IPI with Cebpd (has input Cebpd) PMID:12177065; IPI with Cebpg PMID:12177065; 21 more
- Cebpd: enables, IPI with Cebpb (has input Cebpb) PMID:12177065; IPI with Cebpg PMID:12177065; IPI with Nkx2-1 (has input Nkx2-1) PMID:18632661; IPI with Prdm16 PMID:19641492
- Cebpg: enables, IPI with Cebpb (has input Cebpb) PMID:12177065; IPI with Cebpb PMID:12177065; IPI with Cebpd PMID:12177065; IPI with Atf4 PMID:1371974
- Cecr2: enables, IPI with Cecr2 PMID:34197713; IPI with Smarca1 PMID:34197713; IPI with Luzp1 PMID:34197713; IPI with Ccar2 PMID:34197713; 1 more
- Celsr1: enables, IPI with Vangl2 (has input Vangl2) PMID:18849982; IPI with UniProtKB:Q7T0S3 PMID:23292348
- Celsr2: enables, IPI with UniProtKB:Q7T0S3 PMID:23292348
- Cend1: enables, IPI with UniProtKB:Q8K3E5 PMID:23658157
- Cenpc1 (centromere protein C1): enables, IPI with Pten PMID:17218262; IPI with Dnmt3a (has input Dnmt3a) PMID:22516971; IPI with Dnmt3b (has input Dnmt3b) PMID:22516971; IPI with Mis18a (has input Mis18a) PMID:22516971; 3 more
- Cenph: enables, IPI with Trim36 PMID:19232519
- Cenpk: enables, IPI with Sox6 (has input Sox6) PMID:10996314
- Cenpu: enables, IPI with Mlf1 (has input Mlf1) PMID:15116101
- Cep104: enables, IPI with UniProtKB:Q15637 PMID:26420826
- Cep112: enables, IPI with Hnrnpa2b1, Eef1a1, Eif4a1 PMID:39349455
- Cep120: enables, IPI with PR:Q5DU05 (has input PR:Q5DU05) PMID:17920017; IPI with Nin (has input Nin) PMID:17920017; IPI with Cep290 (has input Cep290) PMID:17920017; IPI with Tacc1 (has input Tacc1) PMID:17920017; 5 more
- Cep128: enables, IPI with Odf2 PMID:30623524
- Cep152 (centrosomal protein 152): enables, IPI with UniProtKB:Q96MT8 PMID:20360068; IPI with Cep63 PMID:24240477; IPI with Deup1 PMID:24240477; IPI with UniProtKB:Q96MT8 PMID:24240477; 1 more
- Cep162: enables, IPI with UniProtKB:Q96A23 PMID:12522145; IPI with Cep120 (has input Cep120) PMID:17920017
- Cep164: enables, IPI with Cep120 (has input Cep120) PMID:17920017
- Cep170: enables, IPI with Fhdc1 PMID:29742020; IPI with UniProtKB:Q9NRI5 PMID:29961565
- Cep290: enables, IPI with Dctn1 PMID:16632484; IPI with Kif3a PMID:16632484; IPI with Pcnt PMID:16632484; IPI with Smc1a PMID:16632484; 8 more
- Cep295nl: enables, IPI with Iqub (has input Iqub) PMID:19706271
- Cep350 (centrosomal protein 350): enables, IPI with Cfap157 PMID:27965440
- Cep55: enables, IPI with Pin1 (has input Pin1) PMID:19638580; IPI with Tex14 (has input Tex14) PMID:20176808; IPI with Pdcd6ip (has input Pdcd6ip) PMID:20176808; IPI with Tex14 (occurs in intercellular bridge) PMID:20176808
- Cep57: enables, IPI with UniProtKB:Q96RL1 PMID:12954732
- Cep63: enables, IPI with Cep152 PMID:24240477
- Cep89: enables, IPI with Pspc1 (has input Pspc1) PMID:11591653
- Cers1: enables, IPI with Sirt3 PMID:26620563
- Cers2: enables, IPI with Sirt3 PMID:26620563; IPI with Ndufs2 PMID:32279995
- Cers6: enables, IPI with Sirt3 PMID:26620563
- Cfap119 (cilia and flagella associated protein 119): enables, IPI with Cabcoco1 PMID:37601242; IPI with Rsph1 PMID:37601242
- Cfap126: enables, IPI with Dlg3 PMID:25296022
- Cfap144: enables, IPI with Nup93 (has input Nup93) PMID:30279523
- Cfap157: enables, IPI with Cep350 PMID:27965440
- Cfap20: enables, IPI with Cfap65 PMID:39853433
- Cfap36: enables, IPI with Rabl2 (occurs in testis; has input Rabl2) PMID:23055941; IMP (has input Arl3) PMID:26455799; IPI with Arl3 PMID:26455799
- Cfap45: enables, IPI with Dnai1 PMID:37236356
- Cfap47: enables, IPI with Cfap65 PMID:33472045
- Cfap52 (cilia and flagella associated protein 52): enables, IPI with Cfap45 PMID:37236356
- Cfap53 (cilia and flagella associated protein 53): enables, IPI with Ccdc42 PMID:34124066; IPI with Ift88 PMID:34124066; IPI with Ccdc38 (has input Ccdc38) PMID:35587122
- Cfap58: enables, IPI with Odf2 PMID:31904090
- Cfap61: enables, IPI with Odad2 (has input Odad2) PMID:34792097; IPI with Rsph3a (has input Rsph3a) PMID:34792097; IPI with Cfap91 (has input Cfap91) PMID:34792097; IPI with Rsph9 (has input Rsph9) PMID:34792097; 3 more
- Cfap65 (cilia and flagella associated protein 65): enables, IPI with Cfap47 PMID:33472045; IPI with Tppp2 PMID:34231842; IPI with Mns1 PMID:34231842; IPI with Zpbp PMID:34231842; 8 more
- Cfap69: enables, IPI with UniProtKB:G3UZ78 PMID:36995441
- Cfap70: enables, IPI with Dnai2 PMID:37352829; IPI with Qrich2 PMID:37352829; IPI with Cfap91 PMID:37352829; IPI with Dnai1 PMID:37352829; 3 more
- Cfap91: enables, IPI with PR:Q8CEL2 (has input Cfap61) PMID:34792097; IPI with Cfap70 PMID:37352829
- Cfh: enables, IPI with C3 PMID:23487775; IPI with Itgam (has input Itgam) PMID:28228282; IPI with Prnp (has input Prnp) PMID:29070671
- Cfl1: enables, IPI with Plek2 (occurs in erythroblast; occurs in liver) PMID:24747950; IPI with Nlrp5 PMID:25208553; IPI with Tle6 PMID:25208553
- Cflar: enables, IPI with Casp8 (has input Casp8) PMID:21368763; IPI with Ripk1 PMID:31519887
- Cftr: enables, IPI with Ahcyl1 PMID:19033647; IPI with UniProtKB:P19120 PMID:19878303; IPI with Nherf1 PMID:21976599; IPI with Slc26a6 PMID:21976599; 2 more
- Cgas: enables, IPI with Ttll6 PMID:26829768; IPI with Ttll4 PMID:26829768; IPI with UniProtKB:P09874 PMID:30356214
- Cgn: enables, IPI with Prkaa1 (has input Prkaa1) PMID:24385485
- Chaf1a: enables, IPI with Cbx1 PMID:10747027; IPI with Gfi1 PMID:21570500
- Chaf1b: enables, IPI with Cnot6l (has input Cnot6l) PMID:17452450
- Chchd3: enables, IPI with UniProtKB:P0DMV8 PMID:21081504; IPI with UniProtKB:P0DMV9 PMID:21081504; IPI with Opa1 PMID:21081504; IPI with Samm50 PMID:21081504; 1 more
- Chchd4: enables, IPI with UniProtKB:P04637 PMID:24101517
- Chd2: enables, IPI with Myod1 PMID:22569126
- Chd3: enables, IPI with Ikzf3 (has input Ikzf3) PMID:10204490; IPI with PR:Q03267 (has input PR:Q03267) PMID:10204490
- Chd4: enables, IPI with Sox2 (occurs in nucleus) PMID:21532573; IPI with Hdac1 (occurs in granulosa cell; occurs in ovary stratum granulosum; has input Hdac1) PMID:22075476; IPI with Mta3 (occurs in granulosa cell; occurs in ovary stratum granulosum; has input Mta3) PMID:22075476; IPI with Zfp819 PMID:22674187; 2 more
- Chd5: enables, IPI with Gatad2b PMID:21931736; IPI with Mta3 PMID:21931736
- Chd7: enables, IPI with Sox2 (occurs in nucleus) PMID:21532573; IPI with Plxna2 (has input Plxna2) PMID:23319608
- Chd8: enables, IPI with Ctcf PMID:16949368; IPI with Chd8 (has input Chd8) PMID:27602517; IPI with Cebpb PMID:29768199
- Chek1: enables, IPI with Blm (has input Blm) PMID:15364958; IPI with Timeless PMID:23418588
- Cherp: enables, IPI with UniProtKB:Q15637 PMID:26420826
- Chfr (checkpoint with forkhead and ring finger domains): enables, IPI with Aurka (has input Aurka) PMID:15793587; IPI with Aurka PMID:15793587; IPI with Smarca4 (has input Smarca4) PMID:22285184; IPI with Smarcd1 (has input Smarcd1) PMID:22285184; 1 more
- Chga: enables, IPI with Pomc (has input Pomc) PMID:16219686; IPI with Scg3 (has input Scg3) PMID:16219686; IPI with UniProtKB:P00441 PMID:16369483
- Chgb: enables, IPI with UniProtKB:P00441 PMID:16369483
- Chi3l1: enables, IPI with Il13ra2 (occurs in cytoplasm; occurs in cell surface) PMID:23972995; IPI with UniProtKB:P16110 (occurs in nucleus; occurs in cytoplasm) PMID:29427412
- Chl1: enables, IPI with Ptpra PMID:18046458; IPI with Cntn6 PMID:18046458
- Chmp1a: enables, IPI with Phf1 PMID:11559747
- Chmp2a: enables, IPI with Vps4b (has input Vps4b) PMID:15173323
- Chmp4b (charged multivesicular body protein 4B): enables, IPI with UniProtKB:Q9UQN3 PMID:17683935; IPI with UniProtKB:Q8WUM4 PMID:25686249; IPI with UniProtKB:Q8WUM4 PMID:26496610; IPI with Cc2d1a PMID:26720614
- Chn1: enables, IPI with Epha4 PMID:17719550; IPI with Epha4 PMID:17785183
- Chodl (chondrolectin): enables, IPI with Rabggtb PMID:18161010
- Chordc1: enables, IPI with Itgb1bp2 (has input Itgb1bp2) PMID:23184943; IPI with UniProtKB:P53041 PMID:23184943; IPI with UniProtKB:Q9Y2Z0 PMID:23184943
- Chpf: enables, IPI with Prkn PMID:22082830
- Chrac1: enables, IPI with Pole3 (has input Pole3) PMID:11000277
- Chrd: enables, IPI with Twsg1 (has input Twsg1) PMID:15381701; IPI with Twsg1 PMID:15381701
- Chrdl2: enables, IPI with Bmp6 (has input Bmp6) PMID:14660436; IPI with Bmp2 (has input Bmp2) PMID:14660436; IPI with Bmp4 (has input Bmp4) PMID:14660436; IPI with Bmp7 (has input Bmp7) PMID:14660436; 3 more
- Chrm3: enables, IPI with Nalcn PMID:19575010
- Chrna1: enables, IPI with Rer1 (has input Rer1) PMID:21187406
- Chrna10: enables, IPI with Psap (occurs in cochlear outer hair cell; has input Psap) PMID:17167097
- Chrna3: enables, IPI with Ubxn2a (has input Ubxn2a) PMID:19474315
- Chrna4: enables, IPI with Lynx1 (has input Lynx1) PMID:11906696; IPI with Chrnb2 (occurs in corpus striatum; has input Chrnb2) PMID:12944511; IPI with Chrna6 (occurs in corpus striatum; has input Chrna6) PMID:12944511; IPI with Lypd1 (has input Lypd1) PMID:19246390; 3 more
- Chrna6 (cholinergic receptor, nicotinic, alpha polypeptide 6): enables, IPI with Chrna4 (occurs in corpus striatum; has input Chrna4) PMID:12944511; IPI with Chrnb2 (occurs in corpus striatum; has input Chrnb2) PMID:12944511
- Chrna7: enables, IPI with Lypd1 (has input Lypd1) PMID:19246390
- Chrna9: enables, IPI with Rapsn (has input Rapsn) PMID:18420419
- Chrnb1: enables, IPI with Chrnd (has input Chrnd) PMID:8798466; IPI with PR:P04760 (has input PR:P04760) PMID:8798466; IPI with Canx (has input Canx) PMID:8798466
- Chrnb2 (cholinergic receptor nicotinic beta 2 subunit): enables, IPI with Chrna4 (occurs in corpus striatum; has input Chrna4) PMID:12944511; IPI with Chrna6 (occurs in corpus striatum; has input Chrna6) PMID:12944511
- Chrnd: enables, IPI with PR:P04760 (has input PR:P04760) PMID:8798466; IPI with Chrnb1 (has input Chrnb1) PMID:8798466; IPI with Canx (has input Canx) PMID:8798466
- Chrng: enables, IPI with Chrnd (has input Chrnd) PMID:8798466; IPI with Chrnb1 (has input Chrnb1) PMID:8798466; IPI with Canx (has input Canx) PMID:8798466
- Chst14: enables, IPI with PR:Q9D828 (has input PR:Q9D828) PMID:11591653
- Chtop: enables, IPI with Prmt5 PMID:19858291; IPI with Prmt1 (occurs in nucleus) PMID:19858291
- Chuk: enables, IPI with Ikbkb PMID:16498412; IPI with Irf7 PMID:16612387; IPI with Ikbkb (has input Ikbkb) PMID:17041603; IPI with Ikbkg PMID:18216269; 19 more
- Ciao2a: enables, IPI with UniProtKB:O76071, UniProtKB:P48200 PMID:23891004
- Ciapin1 (cytokine induced apoptosis inhibitor 1): enables, IPI with Glrx3 PMID:21513700
- Ciart: enables, IPI with Per2 PMID:24385426; IPI with Bmal1 PMID:24385426; IPI with Hdac1 PMID:24736997; IPI with Per2 PMID:24736997; 4 more
- Cib1: enables, IPI with Ppp3r1 PMID:20639889; IPI with Tmc8 PMID:32917726; IPI with Tmc6 PMID:32917726
- Cib2: enables, IPI with UniProtKB:E2JF22 PMID:38228630
- Cibar1: enables, IPI with UniProtKB:Q60680-1 PMID:15102471; IPI with UniProtKB:Q9CVN6 PMID:38197861
- Cic: enables, IPI with Atxn1 (has input Atxn1) PMID:18337722; IPI with Atxn1 PMID:18337722; IPI with Atxn1l (occurs in cerebellum; has input Atxn1l) PMID:20628574; IPI with Atxn1 (occurs in cerebellum; has input Atxn1) PMID:20628574; 1 more
- Cidea (cell death-inducing DNA fragmentation factor, alpha subunit-like effector A): enables, IPI with Ucp1 (has input Ucp1) PMID:12910269; IPI with UniProtKB:Q9Y478 PMID:18480843
- Ciita: enables, IPI with Nfe2 PMID:20211142
- Cimap3: enables, IPI with UniProtKB:Q12798 PMID:20643351; IPI with UniProtKB:Q3SXY8 PMID:20643351
- Cipc: enables, IPI with Clock PMID:17310242
- Cirsr: enables, IPI with Rp9 PMID:15652350; IPI with Rp9 (occurs in nucleus) PMID:15652350; IPI with Rybp PMID:34798064
- Cish: enables, IPI with UniProtKB:P19235 PMID:11781573; IPI with Prkca (has input Prkca) PMID:12618484; IPI with UniProtKB:P19235 PMID:15644415
- Cit: enables, IPI with Ttc3 (has input Ttc3) PMID:17143286; IPI with UniProtKB:P53804 PMID:17143286; IPI with Rhob (has input Rhob) PMID:8543060; IPI with Rac1 (has input Rac1) PMID:8543060; 2 more
- Cited1: enables, IPI with UniProtKB:P45481 PMID:10722728; IPI with UniProtKB:Q09472 PMID:10722728; IPI with Egr2 PMID:17938205
- Cited2: enables, IPI with Ep300 PMID:10593900; IPI with Tbp PMID:10593900; IPI with Lhx2 PMID:10593900; IPI with UniProtKB:O70436 PMID:16619037; 3 more
- CK137956: enables, IPI with Piwil1 PMID:37069605
- Ckap4: enables, IPI with UniProtKB:Q60870 PMID:32075961
- Ckb: enables, IPI with Asb9 (has input Asb9) PMID:17148442; IPI with Rabl2 (occurs in testis; has input Rabl2) PMID:23055941
- Ckmt1: enables, IPI with Elk1 PMID:16549787; IPI with UniProtKB:Q5S007 PMID:21370995; IPI with Cntnap2 PMID:25707359
- Clasp1: enables, IPI with Clip1 (has input Clip1) PMID:11290329; IPI with Clip2 (has input Clip2) PMID:11290329; IPI with UniProtKB:O55156 PMID:11290329; IPI with UniProtKB:Q9QXZ0 PMID:18854161; 1 more
- Clasp2: enables, IPI with Clip1 (has input Clip1) PMID:11290329; IPI with Clip2 (has input Clip2) PMID:11290329; IPI with UniProtKB:Q9QXZ0 PMID:18854161; IPI with Ccdc88a (has input Ccdc88a) PMID:24211587; 2 more
- Clcf1: enables, IPI with UniProtKB:Q99497 PMID:21097510; IPI with Apoe PMID:29507344
- Clcn2: enables, IPI with Hepacam PMID:22405205
- Clcn7: enables, IPI with Ostm1 (occurs in ruffle; occurs in late endosome; occurs in lysosome) PMID:16525474
- Clcnka: enables, IPI with Bsnd PMID:11734858
- Clcnkb: enables, IPI with Bsnd PMID:11734858
- Cldn1: enables, IPI with Cldn3 PMID:10562289; IPI with Tjp1 PMID:10601346; IPI with UniProtKB:Q9QXY1 PMID:10601346; IPI with Tjp2 PMID:10601346; 3 more
- Cldn10: enables, IPI with UniProtKB:P56856-1 PMID:19706394; IPI with Cldn18 PMID:19706394; IPI with UniProtKB:Q8N6F1-2 PMID:19706394
- Cldn11: enables, IPI with Tspan4 (has input Tspan4) PMID:11591653; IPI with Csf1 (occurs in signaling receptor complex) PMID:16267818
- Cldn14: enables, IPI with UniProtKB:Q9Y5I7 PMID:22373575
- Cldn18: enables, IPI with Cldn10 PMID:19706394; IPI with Tjp2 (has input Tjp2) PMID:22437732; IPI with Tjp1 PMID:29400695; IPI with Yap1 PMID:29400695
- Cldn19: enables, IPI with UniProtKB:P01558 PMID:25678664
- Cldn2: enables, IPI with Cldn3 PMID:10562289; IPI with Tjp1 PMID:10601346; IPI with UniProtKB:Q9QXY1 PMID:10601346; IPI with Tjp2 PMID:10601346
- Cldn3: enables, IPI with Cldn1 PMID:10562289; IPI with Cldn2 PMID:10562289; IPI with Tjp1 PMID:10601346; IPI with UniProtKB:Q9QXY1 PMID:10601346; 3 more
- Cldn4: enables, IPI with Tjp1 PMID:10601346; IPI with UniProtKB:Q9QXY1 PMID:10601346; IPI with Tjp2 PMID:10601346; IPI with Cldn8 PMID:20921420; 1 more
- Cldn5: enables, IPI with Tjp1 PMID:10601346; IPI with UniProtKB:Q9QXY1 PMID:10601346; IPI with Tjp2 PMID:10601346
- Cldn6: enables, IPI with Tjp1 PMID:10601346; IPI with UniProtKB:Q9QXY1 PMID:10601346; IPI with Tjp2 PMID:10601346
- Cldn7: enables, IPI with Tjp1 PMID:10601346; IPI with UniProtKB:Q9QXY1 PMID:10601346; IPI with Tjp2 PMID:10601346
- Cldn8: enables, IPI with Tjp1 PMID:10601346; IPI with UniProtKB:Q9QXY1 PMID:10601346; IPI with Tjp2 PMID:10601346; IPI with Cldn4 PMID:20921420
- Clec16a: enables, IPI with Rnf41 PMID:24949970; IPI with Rnf41 PMID:36822331
- Clec2d: enables, IPI with Klrb1b PMID:12858173; IPI with Klrb1b PMID:14990792
- Clec2i: enables, IPI with Klrb1f (has input Klrb1f) PMID:12858173; IPI with Klrb1f (has input Klrb1f) PMID:15963483
- Clec3b: enables, IPI with UniProtKB:P00750 PMID:12694198; IPI with UniProtKB:P06868 PMID:12694198; IPI with UniProtKB:P14210 PMID:12694198
- Clec4e: enables, IPI with Fcer1g PMID:18776906; IPI with Sap130 PMID:18776906
- Clec4g: enables, IPI with UniProtKB:P56817 PMID:25957769
- Clec4n: enables, IPI with Fcer1g PMID:17050534
- Clec5a: enables, IPI with Hcst PMID:19074552; IPI with Tyrobp PMID:19251634; IPI with Hcst PMID:19251634
- Clec7a: enables, IPI with Syk PMID:15845454
- Clgn: enables, IPI with Pdcl (occurs in testis; has input Pdcl) PMID:22357757
- Clic4: enables, IPI with Pip5k1b PMID:15102471
- Clic5: enables, IPI with Ezr PMID:24285636; IPI with Rdx PMID:24285636; IPI with Myo6 PMID:24285636; IPI with Tprn PMID:37952086
- Clip1: enables, IPI with Clasp1 (has input Clasp1) PMID:11290329; IPI with Clasp2 (has input Clasp2) PMID:11290329; IPI with Pafah1b1 (has input Pafah1b1) PMID:11940666; IPI with Mapre1 (has input Mapre1) PMID:16148041; 2 more
- Clip2 (CAP-GLY domain containing linker protein 2): enables, IPI with Clasp1 (has input Clasp1) PMID:11290329; IPI with Clasp2 (has input Clasp2) PMID:11290329; IPI with Mapre1 (has input Mapre1) PMID:16148041; IPI with Mapre3 (has input Mapre3) PMID:16148041; 1 more
- Clip3: enables, IPI with Akt1 PMID:19139280; IPI with Akt2 PMID:19139280
- Clk1 (CDC-like kinase 1): enables, IPI with UniProtKB:Q5ZRQ0 PMID:18284575
- Cln3: enables, IPI with Kcnip3 (has input Kcnip3) PMID:17189291; IPI with Cln5 PMID:19941651
- Cln5: enables, IPI with UniProtKB:O14773 PMID:19941651; IPI with Ppt1 PMID:19941651; IPI with Tpp1 PMID:19941651; IPI with UniProtKB:P50897 PMID:19941651; 6 more
- Cln8: enables, IPI with Cln5 PMID:19941651
- Clnk: enables, IPI with Pecam1 (has input Pecam1) PMID:10562326; IPI with Vav1 PMID:10744659; IPI with Grb2 PMID:10744659; IPI with Plcg2 PMID:10744659; 3 more
